Organism: Homo sapiens
Source: Gene Ontology annotations
Aspect: molecular function
Evidence codes: IEA electronic annotation

Genes annotated directly: enables, IEA (4):
- ATP13A4 (ATPase 13A4)
- ATP13A2 (ATPase cation transporting 13A2)
- ATP13A3 (ATPase 13A3)
- ATP13A5 (ATPase 13A5)

Further genes annotated to more specific terms (20):
- ATP12A (ATPase H+/K+ transporting non-gastric alpha2 subunit)
- ATP1A1 (ATPase Na+/K+ transporting subunit alpha 1)
- ATP1A2 (ATPase Na+/K+ transporting subunit alpha 2)
- ATP1A3 (ATPase Na+/K+ transporting subunit alpha 3)
- ATP1A4 (ATPase Na+/K+ transporting subunit alpha 4)
- ATP1B1 (ATPase Na+/K+ transporting subunit beta 1)
- ATP2A1 (ATPase sarcoplasmic/endoplasmic reticulum Ca2+ transporting 1)
- ATP2A2 (ATPase sarcoplasmic/endoplasmic reticulum Ca2+ transporting 2)
- ATP2A3 (ATPase sarcoplasmic/endoplasmic reticulum Ca2+ transporting 3)
- ATP2B1 (ATPase plasma membrane Ca2+ transporting 1)
- ATP2B2 (ATPase plasma membrane Ca2+ transporting 2)
- ATP2B3 (ATPase plasma membrane Ca2+ transporting 3)
- ATP2B4 (ATPase plasma membrane Ca2+ transporting 4)
- ATP2C1 (ATPase secretory pathway Ca2+ transporting 1)
- ATP2C2 (ATPase secretory pathway Ca2+ transporting 2)
- ATP4A (ATPase H+/K+ transporting subunit alpha)
- ATP4B (ATPase H+/K+ transporting subunit beta)
- ATP7A (ATPase copper transporting alpha)
- ATP7B (ATPase copper transporting beta)
- TMEM94 (transmembrane protein 94)

GO term: P-type ion transporter activity
Enables the transfer of a solute or solutes from one side of a membrane to the other according to the reaction: ATP + H2O = ADP + phosphate, to directly drive the transport of ions across a membrane. The reaction is characterized by the transient formation of a high-energy aspartyl-phosphoryl-enzyme intermediate.
Identifier: GO:0015662
Synonyms: ATPase activity, coupled to transmembrane movement of ions, phosphorylative mechanism; P-type ATPase activity
Parent terms: is a P-type transmembrane transporter activity
Child terms with annotated genes: P-type calcium transporter activity (9); P-type proton-exporting transporter activity (3); P-type sodium transporter activity (6); P-type potassium transmembrane transporter activity (8); P-type magnesium transporter activity (1); P-type divalent copper transporter activity (1); P-type monovalent copper transporter activity (2); P-type manganese transporter activity (2)
